Organism: Mus musculus
Source: TransmiR v3, ChIP-seq

Level 1: binding at a predicted promoter (17):
mmu-mir-101c, mmu-mir-12185, mmu-mir-12191, mmu-mir-12193, mmu-mir-3104, mmu-mir-339, mmu-mir-3473d, mmu-mir-3473e, mmu-mir-497b, mmu-mir-5104b, mmu-mir-5119, mmu-mir-5615-1, mmu-mir-6236, mmu-mir-6992, mmu-mir-7048, mmu-mir-7082, mmu-mir-7668

Level 2: binding at a promoter supported by high-throughput data (100):
mmu-mir-470 mmu-mir-7036b mmu-mir-6976 mmu-mir-709 mmu-mir-7237 mmu-mir-872 mmu-mir-1198 mmu-mir-6900 mmu-mir-5113 mmu-mir-7017 mmu-mir-465c-1 mmu-mir-33 mmu-mir-7038 mmu-mir-5617 mmu-mir-7650 mmu-mir-883b mmu-mir-8108 mmu-mir-7648 mmu-mir-3084-1 mmu-mir-7036a mmu-mir-6943 mmu-mir-7020 mmu-mir-465d mmu-mir-7a-1 mmu-mir-6907
mmu-let-7f-1 mmu-mir-98 mmu-mir-6965 mmu-mir-6955 mmu-mir-706 mmu-mir-7000 mmu-mir-743a mmu-mir-6986 mmu-let-7a-1 mmu-mir-6979 mmu-mir-741 mmu-mir-761 mmu-mir-301a mmu-mir-6970 mmu-mir-7052 mmu-mir-880 mmu-mir-871 mmu-mir-5621 mmu-mir-465c-2 mmu-mir-7008 mmu-mir-6988 mmu-mir-30c-2 mmu-let-7f-2 mmu-mir-30c-1 mmu-mir-3077
mmu-mir-22 mmu-mir-707 mmu-mir-742 mmu-mir-6402 mmu-mir-7674 mmu-mir-881 mmu-mir-148b mmu-mir-3618 mmu-mir-463 mmu-mir-465b-2 mmu-mir-6910 mmu-let-7d mmu-mir-6913 mmu-mir-9769 mmu-mir-1306 mmu-mir-30a mmu-mir-103-2 mmu-mir-7067 mmu-mir-465b-1 mmu-mir-6403 mmu-mir-5134 mmu-mir-1894 mmu-mir-1982 mmu-mir-101b mmu-mir-30e
mmu-mir-677 mmu-mir-743b mmu-mir-8102 mmu-mir-878 mmu-mir-128-1 mmu-mir-1291 mmu-mir-3101 mmu-mir-210 mmu-mir-465a mmu-mir-7073 mmu-mir-471 mmu-mir-6371 mmu-mir-6971 mmu-mir-883a mmu-mir-1938 mmu-mir-7652 mmu-mir-3572 mmu-mir-3113 mmu-mir-6418 mmu-mir-5133 mmu-mir-7081 mmu-mir-6960 mmu-mir-719 mmu-mir-3069 mmu-mir-5623

Transcription factor: Zbtb16 (zinc finger and BTB domain containing 16)
